Organism: Schizosaccharomyces pombe
Source: PomBase single-locus phenotype annotations

Genes whose perturbation gives this phenotype (2):
- rev1 (deoxycytidyl transferase Rev1): rev1delta (deletion, microscopy) PMID:26652183
- rev3 (DNA polymerase zeta catalytic subunit Rev3): rev3delta (deletion, microscopy) PMID:26652183

Phenotype: sensitive to UV during late mitotic G2 phase
A cell phenotype observed in the vegetative growth phase of the life cycle in which cells show increased sensitivity to ultraviolet light late in G2 phase of the mitotic cell cycle.
Identifier: FYPO:0005623
Synonyms: decreased growth during cellular response to UV during late mitotic G2 phase; decreased vegetative cell population growth during cellular response to UV during late mitotic G2 phase; hypersensitive to UV during late mitotic G2 phase; increased sensitivity to UV irradiation during late mitotic G2 phase; sensitive to ultraviolet light during late mitotic G2 phase; sensitive to UV during late G2 phase during vegetative growth
Parent terms: is a sensitive to UV during vegetative growth
